GO term: Cul3-RING ubiquitin ligase complex
Species: Dictyostelium discoideum
Database: Gene Ontology annotations
Description: A ubiquitin ligase complex in which a cullin from the Cul3 subfamily and a RING domain protein form the catalytic core; substrate specificity is conferred by a BTB-domain-containing protein.
Identifier: GO:0031463
Synonyms: BC3B complex; BCR3 complex; CDL3 complex; CRL3 complex; cullin-RING ligase 3
Parent terms: is a cullin-RING ubiquitin ligase complex
Aspect: cellular component
Evidence codes: IBA biological aspect of ancestor

Genes annotated directly (3):
- culC (cullin C): part of, IBA
- DDB_G0269022 (hypothetical protein): part of, IBA
- DDB_G0274961 (hypothetical protein): part of, IBA
